Organism: Mus musculus
Source: Gene Ontology annotations
Aspect: molecular function
Evidence codes: EXP inferred from experiment; IBA biological aspect of ancestor; IEA electronic annotation; IMP mutant phenotype; ISO sequence orthology; ISS sequence or structural similarity

Genes annotated directly (3):
- Pdhb: contributes to, IMP PMID:11708858; IMP PMID:15569252; IMP (part of pyruvate decarboxylation to acetyl-CoA) PMID:17314311; ISS; 3 more | enables, IEA; ISS; ISO
- Pdha1: contributes to, IMP PMID:11708858; IMP PMID:15569252; IMP (part of pyruvate decarboxylation to acetyl-CoA) PMID:17314311; ISO; 1 more | enables, IMP PMID:11708858; IMP (occurs in cardiac muscle tissue) PMID:18586888; IMP (occurs in skeletal muscle) PMID:18586888; EXP PMID:20841503; 3 more
- Pdha2: contributes to, ISO (part of pyruvate decarboxylation to acetyl-CoA) PMID:31536960 | enables, IEA; ISS; IBA; ISO

GO term: pyruvate dehydrogenase (acetyl-transferring) activity
Catalysis of the reaction: N(6)-[(R)-lipoyl]-L-lysyl-[protein] + pyruvate + H+ = N(6)-[(R)-S(8)-acetyldihydrolipoyl]-L-lysyl-[protein] + CO2.
Identifier: GO:0004739
Synonyms: pyruvate dehydrogenase (lipoamide) activity
Parent terms: is a oxidoreductase activity, acting on the aldehyde or oxo group of donors, disulfide as acceptor
